Esophagitis
Homo sapiens, Enrichr library GeDiPNet 2023

Set type: genes associated with a disease
Resource: http://gedipnet.bicnirrh.res.in/

Genes (24):
- ADAMTS2 (ADAM metallopeptidase with thrombospondin type 1 motif 2)
- ATAD1 (ATPase family AAA domain containing 1)
- ATP7A (ATPase copper transporting alpha)
- CARMIL2 (capping protein regulator and myosin 1 linker 2)
- CDKN1A (cyclin dependent kinase inhibitor 1A)
- CDKN1B (cyclin dependent kinase inhibitor 1B)
- CDKN2B (cyclin dependent kinase inhibitor 2B)
- CDKN2C (cyclin dependent kinase inhibitor 2C)
- FERMT1 (FERM domain containing kindlin 1)
- GLRA1 (glycine receptor alpha 1)
- GLRB (glycine receptor beta)
- GPHN (gephyrin)
- MEN1 (menin 1)
- PGA5 (pepsinogen A5)
- PGM3 (phosphoglucomutase 3)
- PHGDH (phosphoglycerate dehydrogenase)
- PSPH (phosphoserine phosphatase)
- RPL11 (ribosomal protein L11)
- SLC2A10 (solute carrier family 2 member 10)
- SLC6A5 (solute carrier family 6 member 5)
- SOD2 (superoxide dismutase 2)
- TCF4 (transcription factor 4)
- TRPV1 (transient receptor potential cation channel subfamily V member 1)
- ZMYND11 (zinc finger MYND-type containing 11)
